Phenotype: Abnormality of central motor conduction
Species: Homo sapiens
Database: Human Phenotype Ontology gene annotations
Description: Any anomaly of the conduction of motor nerve impulses in the central nervous system.
Identifier: HP:0012079
Parent terms: is a Abnormal central motor function
Child terms with annotated genes: Prolonged central motor conduction time (1)

Genes with this phenotype in their diseases (2):
- FXN (frataxin): Friedreich ataxia (ORPHA:95, frequent)
- POLG (DNA polymerase gamma, catalytic subunit): Recessive mitochondrial ataxia syndrome (ORPHA:94125, frequent)

Further genes annotated to more specific terms (1):
- CPT1C (carnitine palmitoyltransferase 1C)
